Relations of Homo sapiens EARS2 in curated interaction databases, through Pathway Commons

EARS2 interacts with AARS2 (BioGRID) [PMID 34079125]; ACAD9 (BioGRID) [PMID 32877691]; ACSM5 (BioGRID) [PMID 33961781]; AIFM1 (BioGRID) [PMID 34079125]; AK4 (BioGRID) [PMID 33961781]; AMACR (BioGRID) [PMID 33961781]; AUH (BioGRID) [PMID 32877691]; BCAR1 (BioGRID) [PMID 33001583]; BRD1 (BioGRID) [PMID 31753913]; BSG (IntAct/BioGRID) [PMID 26186194, 28514442, 33961781]; C1QBP (BioGRID) [PMID 32877691]; CCNF (BioGRID) [PMID 36114006]; CFTR (IntAct) [PMID 36012204]; CLEC16A (BioGRID) [PMID 36538041]; CLPP (BioGRID) [PMID 31056398, 32628020]; COX4I1 (BioGRID) [PMID 34079125]; COX8A (BioGRID) [PMID 34079125]; CS (BioGRID) [PMID 32877691, 34079125]; CTAG1A (BioGRID) [PMID 33961781]; CTAG1B (BioGRID) [PMID 33961781]; CUL3 (BioGRID) [PMID 35563538]; EGLN3 (BioGRID) [PMID 26972000]; EXD2 (BioGRID) [PMID 32877691]; FAHD1 (BioGRID) [PMID 33961781]; FPR1 (BioGRID) [PMID 33961781].
EARS2 interacts with GATD3 (BioGRID) [PMID 32877691]; GFM1 (BioGRID) [PMID 32877691]; GML (BioGRID) [PMID 33961781]; GPR182 (BioGRID) [PMID 33961781]; GPR45 (BioGRID) [PMID 33961781]; GPR55 (BioGRID) [PMID 33961781]; GRSF1 (BioGRID) [PMID 29395067]; HCST (BioGRID) [PMID 33961781]; HIF1A (BioGRID) [PMID 27320910]; HSCB (IntAct/BioGRID) [PMID 28380382, 33957083]; HTRA2 (IntAct/BioGRID) [PMID 31617661]; IMMP1L (IntAct/BioGRID) [PMID 31617661]; IMMP2L (IntAct/BioGRID) [PMID 31617661]; LMBR1L (BioGRID) [PMID 31073040]; LMNA (BioGRID) [PMID 32344865]; LRPPRC (BioGRID) [PMID 32877691]; LRRK2 (IntAct) [PMID 31046837]; MAS1 (IntAct/BioGRID) [PMID 28514442]; MDH2 (BioGRID) [PMID 32877691]; METTL14 (BioGRID) [PMID 36597993]; METTL17 (BioGRID) [PMID 32877691]; MFSD4A (BioGRID) [PMID 33961781]; MRPL11 (BioGRID) [PMID 32877691]; MRRF (BioGRID) [PMID 32877691]; MTRES1 (BioGRID) [PMID 32877691].
EARS2 interacts with MTRF1L (BioGRID) [PMID 32877691]; MTRFR (BioGRID) [PMID 32877691]; MYL10 (BioGRID) [PMID 33961781]; NAAA (BioGRID) [PMID 33961781]; NIPSNAP3A (BioGRID) [PMID 33961781]; NPTN (BioGRID) [PMID 33961781]; NTRK1 (BioGRID) [PMID 25921289]; OGT (BioGRID) [PMID 32994395]; P2RY10 (BioGRID) [PMID 33961781]; PDHA1 (BioGRID) [PMID 34079125]; PLEKHA4 (BioGRID) [PMID 31091453]; PRKN (BioGRID) [PMID 35256949]; PRNP (BioGRID) [PMID 36543142]; PRSS50 (BioGRID) [PMID 33961781]; SLC25A10 (BioGRID) [PMID 33961781]; SLC2A1 (BioGRID) [PMID 33961781]; SMAD4 (BioGRID) [PMID 31932471]; SPRTN (BioGRID) [PMID 33567341]; SQSTM1 (BioGRID) [PMID 33545068]; SSBP1 (BioGRID) [PMID 32877691]; TACO1 (BioGRID) [PMID 32877691]; TAF1 (BioGRID) [PMID 31753913]; TAFAZZIN (BioGRID) [PMID 33961781]; TBRG4 (BioGRID) [PMID 32877691]; TFAM (BioGRID) [PMID 32877691].
EARS2 interacts with TNFSF14 (BioGRID) [PMID 33961781]; TNFSF8 (BioGRID) [PMID 33961781]; TRAP1 (BioGRID) [PMID 34079125]; TRIM43 (BioGRID) [PMID 33961781]; TRIM67 (BioGRID) [PMID 36215168]; TRUB2 (BioGRID) [PMID 32877691]; TSFM (BioGRID) [PMID 32877691]; TUFM (BioGRID) [PMID 32877691]; UQCRFS1 (BioGRID) [PMID 33961781]; VIPR1 (BioGRID) [PMID 33961781]; YARS2 (BioGRID) [PMID 33961781]; ZRANB1 (BioGRID) [PMID 35944360].